Organism: Mus musculus
Source: MSigDB 2026.2.Mm, GO biological process

Members (7):
Pde4b, Cartpt, Tifab, Actn3, Pde4d, Grk2, Neurog1

Gene list: GOBP_NEGATIVE_REGULATION_OF_RELAXATION_OF_MUSCLE
negative regulation of relaxation of muscle
Exact source: GO:1901078
